metanephric mesenchymal cell differentiation
Danio rerio, Gene Ontology annotations

The process in which relatively unspecialized cells acquire specialized structural and/or functional features that characterize the mesenchymal cells of the metanephros as it progresses from its formation to the mature state.

Identifier: GO:0072162
Parent terms: is a mesenchymal cell differentiation involved in kidney development; part of metanephric mesenchyme development
Aspect: biological process
Evidence codes: ISS sequence or structural similarity

Genes annotated directly (1):
- tcf21 (transcription factor 21): involved in, ISS
